Organism: Homo sapiens
Source: miEAA, miRTarBase mature

microRNAs (2):
- hsa-miR-320a-3p
- hsa-miR-378a-5p

microRNA set: DNAJC14
